# thyroid dyshormonogenesis 5

Organism: Homo sapiens
Source: GenCC gene-disease validity submissions

Genes (1):
- DUOXA2 (dual oxidase maturation factor 2): moderate (autosomal recessive, Ambry Genetics); strong (autosomal recessive, Labcorp Genetics (formerly Invitae)) PMID:18042646 PMID:21367925; strong (semidominant, PanelApp Australia) PMID:18042646 PMID:21367925

Identifier: MONDO:0010137
